Set: Diabetic Neuralgia
Species: Homo sapiens
Database: Enrichr library DisGeNET
Set type: genes associated with a disease
Resource: https://www.disgenet.org

Genes (17):
CASP3 CAT CHRM2 GRM5 HGF INSR LEPR MME MMP2 MMP9 NTF3 PRKAA1 PRKAA2 PRKAB1 SGK1 TGFB1 TLR4
